Myotis scotti: curated Gene Ontology annotations
Source: UniProt-GOA
Evidence codes: ISS sequence or structural similarity

mitochondrial inner membrane (cellular component, GO:0005743)
- MT-CYB (Cytochrome b): located in, ISS
